Organism: Rattus norvegicus
Source: miEAA, GO Annotations indirect mature

microRNAs (2):
- rno-miR-132-3p
- rno-miR-26a-5p

microRNA set: positive regulation of anterograde dense core granule transport (GO:1901953)
